Organism: Mus musculus
Source: Enrichr library MGI Mammalian Phenotype Level 4 2024
Set type: genes associated with a phenotype
Resource: http://www.informatics.jax.org/

Genes (9):
Cd247, Ebi3, Fbn1, Il1rn, Il6, Mir155, Nfkbiz, Sh2d1a, Tbx21

Gene set: Abnormal T-helper 1 Cell Morphology MP:0002433
